GO term: Notch signaling pathway
Species: Homo sapiens
Database: Gene Ontology annotations
Description: The series of molecular signals initiated by an extracellular ligand binding to the receptor Notch on the surface of a target cell, and ending with the regulation of a downstream cellular process, e.g. transcription.
Identifier: GO:0007219
Synonyms: N signaling pathway; N signalling pathway; Notch receptor signaling pathway; Notch receptor signalling pathway; Notch signalling pathway; Notch-receptor signaling pathway
Parent terms: is a cell surface receptor signaling pathway
Child terms with annotated genes: positive regulation of transcription of Notch receptor target (6); Notch receptor processing, ligand-dependent (1); Notch signaling pathway involved in arterial endothelial cell fate commitment (1); Notch signaling involved in heart development (1)
Aspect: biological process
Evidence codes: IBA biological aspect of ancestor; IDA direct assay; IEA electronic annotation; IMP mutant phenotype; ISS sequence or structural similarity; NAS non-traceable author statement; TAS traceable author statement

Genes annotated directly (26):
- NOTCH1 (notch receptor 1): involved in, TAS PMID:10713164; IDA (part of cellular response to tumor cell) PMID:11306509; IMP (part of aortic valve morphogenesis; part of pulmonary valve morphogenesis; part of mitral valve formation; part of ventricular septum morphogenesis) PMID:16025100; IMP (part of aortic valve morphogenesis) PMID:17662764; 8 more
- HEY2 (hes related family bHLH transcription factor with YRPW motif 2): involved in, TAS (part of epithelial to mesenchymal transition involved in endocardial cushion formation; occurs in microvascular endothelial cell; part of aortic valve morphogenesis) PMID:20951801; ISS; ISS (part of outflow tract morphogenesis; part of muscular septum morphogenesis; part of pulmonary valve morphogenesis; part of tricuspid valve morphogenesis; part of cardiac left ventricle morphogenesis); IBA; 1 more
- JAG1 (jagged canonical Notch ligand 1): involved in, IMP PMID:19682396; IMP (part of pulmonary valve morphogenesis; part of positive regulation of transcription by RNA polymerase II) PMID:20437614; IMP (part of pulmonary valve morphogenesis; part of pulmonary artery morphogenesis) PMID:9207787; NAS PMID:9268641; 3 more
- MAML2 (mastermind like transcriptional coactivator 2): involved in, IDA PMID:12370315; IEA
- RBPJ (recombination signal binding protein for immunoglobulin kappa J region): involved in, IMP PMID:18663143; IMP (part of heart development) PMID:21311046; IDA PMID:32601208; IBA
- ASCL1 (achaete-scute family bHLH transcription factor 1): involved in, IDA PMID:16160079
- SNAI2 (snail family transcriptional repressor 2): involved in, IMP PMID:18663143; TAS (part of epithelial to mesenchymal transition involved in endocardial cushion formation; occurs in microvascular endothelial cell; part of aortic valve morphogenesis) PMID:20951801
- HES5 (hes family bHLH transcription factor 5): involved in, IMP PMID:19682396; IMP PMID:19855400; IBA
- NRARP (NOTCH regulated ankyrin repeat protein): involved in, IDA PMID:25985737
- NOTCH2 (notch receptor 2): involved in, IDA (part of cellular response to tumor cell) PMID:11306509; IMP (part of pulmonary valve morphogenesis; part of atrial septum morphogenesis) PMID:16773578; IDA PMID:25985737; IEA; 1 more
- MAML1 (mastermind like transcriptional coactivator 1): involved in, IDA PMID:11101851; IDA PMID:32601208; IEA
- SNAI1 (snail family transcriptional repressor 1): involved in, TAS (part of epithelial to mesenchymal transition involved in endocardial cushion formation; occurs in microvascular endothelial cell; part of aortic valve morphogenesis) PMID:20951801; ISS (part of positive regulation of epithelial to mesenchymal transition; part of positive regulation of cell migration); IEA
- JAG2 (jagged canonical Notch ligand 2): involved in, NAS PMID:11056013; IEA
- DLL4 (delta like canonical Notch ligand 4): involved in, IDA PMID:23839946; IEA; ISS (part of branching involved in blood vessel morphogenesis; part of cardiac ventricle morphogenesis; part of cardiac atrium morphogenesis; part of ventricular trabecula myocardium morphogenesis; part of pericardium morphogenesis); IBA
- BMP2 (bone morphogenetic protein 2): involved in, ISS
- ZNF423 (zinc finger protein 423): involved in, ISS
- GMDS (GDP-mannose 4,6-dehydratase): involved in, ISS
- NOTCH3 (notch receptor 3): involved in, IMP PMID:14714274; IEA; IBA
- HES1 (hes family bHLH transcription factor 1): involved in, IDA PMID:16160079; IMP PMID:19682396; IBA
- MAML3 (mastermind like transcriptional coactivator 3): involved in, IDA PMID:12370315; IEA
- DLL1 (delta like canonical Notch ligand 1): involved in, NAS PMID:10079256; IMP PMID:19682396; IDA (causally upstream of positive regulation of gene expression) PMID:23839946; IEA; 3 more
- ADAM10 (ADAM metallopeptidase domain 10): involved in, ISS; IBA; IEA
- CFAP58 (cilia and flagella associated protein 58): involved in, ISS; IEA
- HOXD3 (homeobox D3): involved in, IMP PMID:12836255
- HEY1 (hes related family bHLH transcription factor with YRPW motif 1): involved in, IDA PMID:10964718; IDA PMID:25985737; ISS (part of atrioventricular valve formation; part of cardiac septum morphogenesis); IBA
- HEYL (hes related family bHLH transcription factor with YRPW motif like): involved in, IDA PMID:10964718; TAS (part of epithelial to mesenchymal transition involved in endocardial cushion formation; occurs in microvascular endothelial cell; part of aortic valve morphogenesis) PMID:20951801; IBA

Genes annotated directly: involved in, IBA (9):
- SUSD5 (sushi domain containing 5)
- MIB1 (MIB E3 ubiquitin protein ligase 1)
- HELT (helt bHLH transcription factor)
- PSEN2 (presenilin 2)
- APH1B (aph-1B gamma-secretase subunit)
- PSEN1 (presenilin 1)
- SORBS2 (sorbin and SH3 domain containing 2)
- APH1A (aph-1A gamma-secretase subunit)
- ADAM17 (ADAM metallopeptidase domain 17)

Genes annotated directly: involved in, IEA (9):
BLOC1S2, DTX3L, DTX4, IL17A, MECP2, NOTCH4, POFUT1, RITA1, SIX1

Genes annotated directly: involved in, IEA; IBA (4):
- DTX2 (deltex E3 ubiquitin ligase 2)
- DLL3 (delta like canonical Notch ligand 3)
- DTX1 (deltex E3 ubiquitin ligase 1)
- DTX3 (deltex E3 ubiquitin ligase 3)

Complexes and other annotated entities (1):
- CSL-NOTCH1-MAML transcriptional activation complex: involved in, IDA PMID:32601208

Further genes annotated to more specific terms (1):
GALNT11
